# biosynthetic process of antibacterial peptides active against Gram-negative bacteria

Organism: Sus scrofa
Source: Gene Ontology annotations
Aspect: biological process
Evidence codes: IEA electronic annotation

The chemical reactions and pathways resulting in the formation of an antibacterial peptide with activity against Gram-negative bacteria.

Genes annotated directly (1):
- ELANE (elastase, neutrophil expressed): involved in, IEA

Identifier: GO:0002812
Parent terms: is a antibacterial peptide biosynthetic process; part of defense response to Gram-negative bacterium
